Transcription factor: ZBTB40 (zinc finger and BTB domain containing 40)
Organism: Homo sapiens
Source: TFLink, small- and large-scale evidence (part 2 of 2)

Targets, continued:
NHLRC2, NHLRC3, NHP2, NHSL3, NICOL1, NIF3L1, NIFK, NIP7, NIPA1, NIPBL, NIPSNAP1, NIT1, NKAIN1, NKAIN4, NKAP, NKAPD1, NKIRAS1, NKIRAS2, NLK, NLRC4, NLRP2, NLRP7, NMBR, NME1, NME2,
NME7, NMNAT1, NMT1, NOC2L, NOC3L, NOC4L, NOL10, NOL11, NOL12, NOL6, NOL7, NOL8, NOLC1, NOM1, NOMO1, NONO, NOP10, NOP16, NOP2, NOP53, NOP58, NOS3, NOSIP, NOTCH2NLA, NOXA1,
NPAT, NPHP3, NPHS1, NPIPB2, NPL, NPLOC4, NPM3, NPPB, NPRL2, NPW, NR1D2, NR1H2, NR1H3, NR2C1, NR2F2, NR3C1, NR3C2, NR4A1, NR6A1, NRAS, NRBP2, NRDC, NRG1, NRM, NRN1,
NRP1, NRSN2, NSA2, NSD2, NSFL1C, NSL1, NSMCE1, NSMCE2, NSMCE4A, NSUN2, NSUN4, NSUN5, NSUN6, NT5C, NTAN1, NTHL1, NTMT1, NTPCR, NUB1, NUBP1, NUBP2, NUCB1, NUCB2, NUCKS1, NUDC,
NUDCD1, NUDCD3, NUDT1, NUDT12, NUDT13, NUDT18, NUDT2, NUDT21, NUDT22, NUDT5, NUDT6, NUF2, NUFIP1, NUFIP2, NUMA1, NUP107, NUP153, NUP155, NUP160, NUP214, NUP35, NUP37, NUP54, NUP85, NUP88,
NUP93, NUS1, NUTM1, NVL, NXN, NXT1, NXT2, OARD1, OCEL1, OCIAD1, OCIAD2, OCM, ODAD3, ODAD4, ODF2, ODF2L, ODR4, OFD1, OGDHL, OGFOD1, OGFOD2, OGFR, OGG1, OGT, OLA1,
OLFM1, OLFM2, OPA1, OPLAH, OPRK1, OR10W1, OR1Q1, OR2I1, OR56A4, ORAI3, ORC1, ORC2, ORC3, ORC4, ORMDL1, ORMDL2, ORMDL3, OS9, OSBP, OSBP2, OSBPL11, OSBPL2, OSBPL7, OSBPL8, OSCAR,
OSCP1, OSER1, OSGEPL1, OST4, OSTC, OTOA, OTUB1, OTUD4, OTUD5, OTUD7A, OTUD7B, OVCA2, OXA1L, OXLD1, OXNAD1, OXSR1, P2RX6, P4HB, P4HTM, PAAF1, PAAT, PADI2, PADI4, PAF1, PAFAH1B2,
PAFAH2, PAIP2, PAK1, PAK1IP1, PAK2, PALB2, PALLD, PALS1, PAMR1, PANK2, PANK3, PANK4, PANX1, PAPOLA, PAPOLG, PAPSS1, PAPSS2, PAQR4, PAQR9, PARD6B, PARG, PARK7, PARL, PARN, PARP12,
PARP2, PARP4, PARPBP, PARS2, PARVB, PASK, PATJ, PAX5, PAX6, PAXBP1, PAXIP1, PAXX, PBX2, PCBP1, PCBP2, PCCB, PCED1A, PCF11, PCGF1, PCGF2, PCGF3, PCID2, PCLAF, PCM1, PCNP,
PCNX1, PCNX3, PCSK1, PCSK6, PCSK7, PCTP, PCYT1A, PDAP1, PDCD10, PDCD11, PDCD2, PDCD2L, PDCD6, PDCD6IP, PDCD7, PDE12, PDE3B, PDE4C, PDE5A, PDE6B, PDE6D, PDF, PDHB, PDIA4, PDIA6,
PDLIM2, PDPK1, PDS5A, PDSS1, PDXK, PDZD11, PEAK1, PEF1, PELI1, PEMT, PER1, PES1, PET100, PEX1, PEX11A, PEX12, PEX13, PEX14, PEX16, PEX2, PEX26, PEX3, PEX39, PEX5, PEX6,
PEX7, PFAS, PFDN2, PFDN5, PFDN6, PFKM, PFKP, PFN1, PGAM5, PGAP3, PGAP4, PGBD2, PGBD4, PGBD5, PGGT1B, PGK1, PGP, PGS1, PHACTR4, PHAX, PHB1, PHB2, PHF12, PHF14, PHF19,
PHF20L1, PHF21A, PHF23, PHF5A, PHF8, PHIP, PHKA2, PHLDB1, PHLDB3, PHOSPHO2, PHPT1, PHRF1, PHTF2, PHYKPL, PI16, PIBF1, PICALM, PICK1, PIDD1, PIGBOS1, PIGC, PIGF, PIGG, PIGL, PIGM,
PIGO, PIGQ, PIGS, PIGT, PIGV, PIGW, PIGX, PIH1D1, PIH1D2, PIK3AP1, PIK3C2A, PIK3C2B, PIK3C3, PIK3CA, PIK3CD, PIK3R3, PIK3R4, PIKFYVE, PIM3, PIMREG, PIN1, PIP4K2B, PIPOX, PISD, PITHD1,
PKIB, PKP3, PLA2G1B, PLA2G4C, PLAA, PLAAT5, PLAC1, PLAT, PLB1, PLCD1, PLCG2, PLCXD1, PLD1, PLD3, PLEKHA1, PLEKHB2, PLEKHF2, PLEKHG1, PLEKHG2, PLEKHG5, PLEKHJ1, PLEKHM2, PLEKHM3, PLEKHN1, PLGRKT,
PLK4, PLOD3, PLPBP, PLPP6, PLRG1, PLSCR2, PLXDC1, PLXNB1, PLXNC1, PLXND1, PMM1, PMM2, PMPCA, PMPCB, PMS1, PMS2, PNCK, PNISR, PNKD, PNKP, PNN, PNPLA2, PNPLA4, PNPLA6, PNPLA7,
PNPLA8, PNPT1, PNRC2, POC1B, POFUT2, POFUT3, POGK, POGLUT1, POGLUT3, POGZ, POLA1, POLA2, POLD1, POLDIP2, POLDIP3, POLE, POLE2, POLE4, POLG, POLG2, POLI, POLL, POLQ, POLR1B, POLR1C,
POLR1D, POLR1G, POLR2B, POLR2C, POLR2F, POLR2G, POLR2H, POLR2J, POLR2J2, POLR2J3, POLR2K, POLR2L, POLR2M, POLR3A, POLR3B, POLR3C, POLR3D, POLR3E, POLR3GL, POLRMT, POM121, POM121C, POMGNT1, POMP, POMT2,
POP4, POP5, PORCN, POT1, POU2F1, POU2F3, PPA1, PPAN, PPCDC, PPDPF, PPEF1, PPFIA4, PPFIBP2, PPHLN1, PPIA, PPIB, PPID, PPIE, PPIG, PPIH, PPIL2, PPIL3, PPIL4, PPIL6, PPIP5K2,
PPM1A, PPM1B, PPM1F, PPM1G, PPME1, PPP1CA, PPP1R10, PPP1R11, PPP1R12B, PPP1R12C, PPP1R13L, PPP1R14B, PPP1R15A, PPP1R16A, PPP1R21, PPP1R35, PPP1R37, PPP2CB, PPP2R1A, PPP2R3A, PPP2R3C, PPP2R5B, PPP2R5E, PPP3R1, PPP4C,
PPP4R3B, PPP5D1P, PPP6C, PPP6R3, PPRC1, PPT2, PRCC, PRCP, PRDM1, PRDM15, PRDM2, PRDM4, PRDM8, PRDX5, PRELID1, PRELID2, PREPL, PRICKLE4, PRIM2, PRIMPOL, PRKAB1, PRKAB2, PRKACA, PRKAG1, PRKAR1A,
PRKCA, PRKCB, PRKCE, PRKCG, PRKCH, PRKCI, PRKCSH, PRKCZ, PRKD2, PRKDC, PRKRIP1, PRKX, PRMT1, PRMT5, PRMT6, PRORP, PROSER1, PROSER3, PROZ, PRP4K, PRPF18, PRPF19, PRPF3, PRPF31, PRPF38A,
PRPF38B, PRPF4, PRPF40A, PRPF40B, PRPF6, PRPF8, PRR11, PRR12, PRR13, PRR14, PRR14L, PRR29, PRR3, PRRG2, PRRT1, PRRT2, PRSS27, PRSS45P, PRSS50, PRUNE1, PRXL2B, PSCA, PSD4, PSEN1, PSEN2,
PSENEN, PSKH1, PSMA1, PSMA5, PSMA6, PSMA7, PSMB1, PSMB10, PSMB3, PSMB4, PSMB5, PSMB7, PSMC1, PSMC2, PSMC3, PSMC3IP, PSMC4, PSMC5, PSMC6, PSMD10, PSMD11, PSMD12, PSMD13, PSMD14, PSMD4,
PSMD6, PSMD7, PSMD8, PSMD9, PSME2, PSME3, PSME3IP1, PSME4, PSMF1, PSMG3, PSMG4, PSORS1C1, PSRC1, PSTK, PTAR1, PTBP1, PTCD1, PTCH1, PTEN, PTER, PTGES2, PTGES3L, PTGR3, PTH2, PTK2B,
PTK6, PTP4A3, PTPA, PTPMT1, PTPN1, PTPN11, PTPN12, PTPN13, PTPN21, PTPN23, PTPRM, PTPRN, PTPRR, PTRH1, PTRH2, PTS, PTTG1IP, PUF60, PUM3, PURB, PURG, PUS10, PUS3, PUS7, PUSL1,
PWWP2A, PXMP2, PXN, PYCR2, PYGO2, PYM1, PYROXD1, PYURF, QARS1, QNG1, QPCTL, QRFP, QSOX1, QSOX2, QTRT2, R3HCC1, R3HCC1L, R3HDM1, RAB11A, RAB11B, RAB14, RAB18, RAB1A, RAB23, RAB24,
RAB27A, RAB28, RAB2B, RAB30, RAB36, RAB39B, RAB3GAP2, RAB3IL1, RAB40B, RAB40C, RAB4A, RAB4B, RAB5A, RAB5B, RAB5C, RAB5IF, RAB7A, RAB8A, RABEP2, RABEPK, RABGEF1, RABL2A, RABL2B, RABL3, RAC1,
RAC2, RACGAP1, RACK1, RAD1, RAD17, RAD18, RAD21, RAD23A, RAD50, RAD51, RAD51AP1, RAD51C, RAD52, RAD54L, RAE1, RAI1, RAI14, RALA, RALB, RALGAPB, RALGDS, RALY, RALYL, RAMAC, RANBP1,
RANBP10, RANGAP1, RAP2A, RAP2C, RAPGEF6, RARA, RARG, RARS1, RARS2, RASA1, RASGRP4, RASIP1, RASSF1, RASSF3, RB1, RB1CC1, RBAK, RBAK-RBAKDN, RBBP4, RBBP5, RBBP7, RBBP9, RBCK1, RBIS, RBKS,
RBL1, RBM10, RBM22, RBM28, RBM3, RBM34, RBM45, RBM48, RBM6, RBM8A, RBMX, RBMXL1, RBSN, RC3H2, RCAN1, RCBTB2, RCC1L, RCC2, RCE1, RCHY1, RCOR1, RDH14, RECQL5, REEP3, RELA,
REPS1, RER1, RERE, RESF1, REST, RETREG2, REV3L, REXO1, REXO4, REXO5, RFC2, RFC3, RFC4, RFC5, RFNG, RFTN1, RFWD3, RFX1, RFX2, RFX3, RFXANK, RGL1, RGL2, RGP1, RGS12,
RGS14, RGS5, RHBDD1, RHEB, RHOBTB3, RHOC, RHOT2, RIC3, RIC8A, RIC8B, RIIAD1, RIMBP3, RIMOC1, RIN1, RIN3, RING1, RINT1, RIOK1, RIOK2, RIOK3, RIPK2, RIPOR3, RLIM, RMC1, RMDN1,
RMND1, RMND5B, RMP64, RNASE11, RNASE4, RNASE6, RNASEH1, RNASEH2C, RND2, RNF113A, RNF114, RNF115, RNF121, RNF123, RNF126, RNF128, RNF13, RNF130, RNF138, RNF14, RNF166, RNF167, RNF168, RNF169, RNF185,
RNF187, RNF20, RNF214, RNF215, RNF216, RNF24, RNF25, RNF31, RNF32, RNF34, RNF38, RNF4, RNF40, RNF41, RNF44, RNF6, RNFT2, RNGTT, RNMT, RNPEP, RNPS1, ROGDI, ROMO1, RPA2, RPA3,
RPAP1, RPE, RPF1, RPF2, RPGR, RPGRIP1, RPGRIP1L, RPH3A, RPIA, RPL10, RPL11, RPL12, RPL13, RPL13A, RPL15, RPL17, RPL17-C18orf32, RPL18, RPL18A, RPL19, RPL21, RPL22, RPL23, RPL24, RPL26,
RPL26L1, RPL27, RPL27A, RPL28, RPL29, RPL3, RPL30, RPL31, RPL32, RPL34, RPL35, RPL35A, RPL36, RPL36A, RPL36A-HNRNPH2, RPL36AL, RPL37, RPL37A, RPL38, RPL39, RPL4, RPL41, RPL6, RPL7A, RPL7L1,
RPL8, RPLP0, RPLP2, RPN2, RPP14, RPP38, RPRD1A, RPRD1B, RPS10, RPS10-NUDT3, RPS11, RPS13, RPS14, RPS15, RPS16, RPS17, RPS18, RPS19, RPS19BP1, RPS2, RPS20, RPS21, RPS25, RPS26, RPS27,
RPS27A, RPS27L, RPS29, RPS3, RPS3A, RPS4X, RPS4Y1, RPS5, RPS6, RPS6KA1, RPS6KC1, RPS7, RPSA, RRAGA, RRAS, RRBP1, RRN3, RRP1, RRP12, RRP15, RRP1B, RRP36, RRP8, RRS1, RSAD2,
RSBN1, RSF1, RSL1D1, RSL24D1, RSPH1, RSPH14, RSPH3, RSPH4A, RSPRY1, RSRC2, RSRP1, RTBDN, RTCA, RTEL1, RTEL1-TNFRSF6B, RTF1, RTF2, RTL10, RTL6, RTL8C, RTRAF, RTTN, RUBCN, RUFY1, RUFY3,
RUMY2, RUNDC1, RUNDC3A, RUNX2, RUSC1, RUSF1, RUVBL1, RUVBL2, RWDD2B, RWDD4, RXRA, RXRB, RXYLT1, S100A11, S100PBP, S100Z, SAAL1, SACK1A, SACK1G, SACK1H, SACM1L, SAMD11, SAMD4B, SAMD8, SAMD9L,
SAMM50, SAMSN1, SAMTOR, SAP130, SAP30, SAP30BP, SAP30L, SAR1A, SAR1B, SARM1, SARNP, SARS2, SART1, SART3, SASS6, SAT1, SAXO1, SAXO2, SAXO5, SAXO6, SAYSD1, SBDS, SBNO2, SCAF1, SCAF11,
SCAF8, SCAI, SCAMP1, SCAMP2, SCAMP3, SCAMP5, SCAND1, SCAND3, SCAP, SCARA5, SCCPDH, SCFD1, SCFD2, SCG3, SCGB2B2, SCIMP, SCLY, SCN1A, SCN2A, SCNM1, SCNN1D, SCO1, SCP2, SCRG1, SCRIB,
SCRN1, SCRN3, SCRT1, SCYL2, SCYL3, SDAD1, SDCCAG8, SDF2, SDF4, SDHAF1, SDHAF2, SDHAF3, SDHAF4, SDHB, SDHC, SDHD, SDR39U1, SDR42E1, SEC11A, SEC13, SEC14L1, SEC16A, SEC16B, SEC22B, SEC23A,
SEC23B, SEC23IP, SEC24A, SEC24C, SEC31A, SEC61G, SEC62, SEC63, SECISBP2, SECISBP2L, SEL1L, SELENOH, SELENOK, SELENON, SELENOO, SELENOS, SELENOT, SEM1, SEMA3C, SEMA4A, SEMA4C, SEMA4D, SEMA7A, SENP1, SENP5,
SENP7, SEPTIN1, SEPTIN10, SEPTIN5, SEPTIN6, SEPTIN9, SERBP1, SERINC1, SERINC4, SERP1, SERPINB5, SERPINB6, SERPINH1, SERPINI1, SESN1, SESN3, SETD1A, SETD3, SETD4, SETD5, SETD6, SETD7, SETD9, SETDB1, SETDB2,
SETX, SEZ6, SF1, SF3A1, SF3A2, SF3A3, SF3B1, SF3B2, SF3B3, SF3B4, SF3B5, SF3B6, SFI1, SFSWAP, SFT2D1, SFT2D3, SFTA2, SFXN1, SGMS1, SGO2, SGTA, SGTB, SH2B1, SH2D2A, SH2D4A,
SH3BP2, SH3BP5L, SH3PXD2A, SHANK2, SHARPIN, SHB, SHC1, SHE, SHF, SHISA5, SHKBP1, SHLD1, SHOC2, SHPK, SHQ1, SIAE, SIAH1, SIGIRR, SIKE1, SIN3A, SIN3B, SIPA1L1, SIRAL2, SIRT1, SIRT2,
SIRT3, SIRT6, SIRT7, SKA1, SKA2, SKIC2, SKIC8, SKIL, SLAIN2, SLC10A7, SLC12A1, SLC12A2, SLC14A1, SLC15A4, SLC16A6, SLC17A2, SLC18B1, SLC19A2, SLC1A5, SLC1A6, SLC20A1, SLC20A2, SLC22A23, SLC23A2, SLC24A1,
SLC25A10, SLC25A11, SLC25A14, SLC25A16, SLC25A17, SLC25A19, SLC25A20, SLC25A25, SLC25A26, SLC25A32, SLC25A38, SLC25A40, SLC25A44, SLC25A46, SLC25A5, SLC25A53, SLC25A6, SLC27A4, SLC27A5, SLC29A1, SLC29A4, SLC2A4RG, SLC2A9, SLC30A6, SLC30A7,
SLC30A9, SLC31A1, SLC33A1, SLC33A2, SLC35A1, SLC35A2, SLC35A3, SLC35A4, SLC35A5, SLC35B1, SLC35B3, SLC35B4, SLC35E1, SLC35E2A, SLC35E3, SLC35F5, SLC35H1, SLC37A3, SLC38A10, SLC38A12, SLC38A9, SLC39A1, SLC39A10, SLC39A11, SLC39A13,
SLC39A14, SLC39A3, SLC39A6, SLC39A7, SLC39A8, SLC39A9, SLC43A3, SLC44A1, SLC45A4, SLC49A4, SLC4A1AP, SLC4A2, SLC50A1, SLC52A2, SLC5A6, SLC60A1, SLC60A2, SLC66A2, SLC6A8, SLC71A2, SLC71A3P, SLC75A1, SLC7A6, SLC7A7, SLC8A2,
SLC8B1, SLC9A1, SLC9A6, SLC9A8, SLF1, SLFN12L, SLFN13, SLFN5, SLIRP, SLIRP-OT1, SLK, SLTM, SLU7, SLX4, SLX4IP, SLX9, SMAD5, SMARCA4, SMARCAD1, SMARCAL1, SMARCC2, SMARCD2, SMARCD3, SMC2, SMC4,
SMC5, SMC6, SMCHD1, SMCR8, SMG5, SMG7, SMG8, SMIM12, SMIM14, SMIM15, SMIM19, SMIM20, SMIM26, SMIM7, SMN1, SMNDC1, SMPD2, SMPD3, SMS, SMU1, SMUG1, SMYD2, SMYD3, SMYD5, SNAP23,
SNAP47, SNAP91, SNAPC4, SNAPIN, SND1, SNF8, SNIP1, SNRK, SNRNP200, SNRNP27, SNRNP35, SNRNP40, SNRPA, SNRPA1, SNRPB, SNRPB2, SNRPC, SNRPD1, SNRPD2, SNRPD3, SNRPE, SNRPF, SNRPG, SNTG2, SNU13,
SNUPN, SNW1, SNX1, SNX11, SNX12, SNX14, SNX16, SNX17, SNX19, SNX27, SNX29, SNX3, SNX30, SNX5, SOCS4, SOCS6, SOCS7, SOD2, SON, SORBS1, SORBS3, SORT1, SOS1, SOWAHC, SP110,
SP140L, SP2, SP3, SP5, SPA17, SPACA1, SPACA5, SPAG16, SPAG4, SPAG5, SPAG8, SPATA17, SPATA2, SPATA33, SPC25, SPCS1, SPDL1, SPG11, SPHK2, SPICE1, SPIDR, SPIN2B, SPIN3, SPINDOC, SPINK4,
SPINT1, SPINT2, SPMIP4, SPOPL, SPOUT1, SPPL2A, SPPL3, SPRED2, SPRING, SPRY2, SPRYD3, SPSB1, SPSB2, SPSB3, SPTAN1, SPTBN2, SPTLC1, SPTLC2, SPTSSA, SPTY2D1, SRA1, SRBD1, SRCAP, SRCIN1, SRD5A1,
SREK1, SREK1IP1, SRFBP1, SRGAP2C, SRGAP3, SRI, SRM, SRP14, SRP19, SRP54, SRP72, SRPRA, SRRM3, SRRT, SRSF2, SRSF4, SRSF5, SRSF7, SS18, SS18L1, SSBP1, SSH1, SSNA1, SSR1, SSR2,
SSR3, SSRP1, SSX3, ST13, ST20, ST3GAL1, ST3GAL2, ST7, ST7L, STAM2, STAMBP, STAP2, STARD10, STARD3, STAT1, STAT6, STEEP1, STIL, STIM2, STING1, STIP1, STK11IP, STK16, STK3, STK35,
STK36, STK38L, STK4, STK40, STMN3, STMP1, STN1, STOM, STOML1, STOML2, STPG1, STPG2, STRADB, STRAP, STRIP1, STT3A, STUB1, STX10, STX16, STX16-NPEPL1, STX18, STX4, STXBP2, STXBP4, STYXL1,
SUB1, SUCLG1, SUDS3, SUGCT, SUGP1, SUGT1, SULT6B1, SUMO1, SUMO2, SUMO3, SUN2, SUPT16H, SUPT20H, SUPT4H1, SUPT5H, SUPT6H, SUPT7L, SURF1, SURF2, SUSD1, SVOP, SWT1, SYAP1, SYBU, SYCE3,
SYF2, SYMPK, SYN1, SYN3, SYNC, SYNJ1, SYNJ2BP, SYNJ2BP-COX16, SYNRG, SYPL1, SYS1, SYS1-DBNDD2, SYT5, SYT7, SYVN1, SZRD1, SZT2, TAB3, TACC1, TACC3, TACO1, TADA3, TAF1, TAF10, TAF11,
TAF12, TAF13, TAF1A, TAF1B, TAF1C, TAF2, TAF3, TAF5L, TAF6, TAF7, TAF9, TAGLN, TANGO2, TANGO6, TANK, TAP2, TARBP1, TARDBP, TARS2, TASOR2, TASP1, TATDN1, TATDN3, TAX1BP1, TBC1D1,
TBC1D10B, TBC1D13, TBC1D14, TBC1D15, TBC1D17, TBC1D19, TBC1D2, TBC1D22A, TBC1D28, TBC1D7, TBC1D8, TBC1D9B, TBCCD1, TBCE, TBCEL, TBCK, TBL1X, TBL3, TBP, TBPL1, TBX18, TBX6, TBXAS1, TCEA1, TCEA2,
TCEANC, TCEANC2, TCERG1, TCF3, TCF4, TCF7, TCF7L1, TCOF1, TCP1, TCP11L2, TDG, TDH, TDP1, TDP2, TDRD3, TDRD6, TDRD9, TDRKH, TEAD1, TEC, TECPR1, TECPR2, TEDC1, TEDC2, TEFM,
TENT2, TEP1, TEPSIN, TERF2, TERF2IP, TES, TESPA1, TEX10, TEX11, TEX14, TEX22, TEX38, TFAM, TFAP2A, TFB1M, TFB2M, TFCP2, TFDP1, TFE3, TFG, TFIP11, TFPT, TFRC, TGIF2, TGS1,
THADA, THAP1, THAP10, THAP11, THAP2, THAP4, THAP5, THAP6, THAP7, THBS3, THBS4, THEM4, THG1L, THNSL1, THOC3, THOC5, THRAP3, THUMPD3, TIA1, TIAL1, TICAM1, TICAM2, TIGAR, TIGD1, TIGD2,
TIGD3, TIGD4, TIGD5, TIGD6, TIGD7, TIGIT, TIMM10, TIMM10B, TIMM13, TIMM17A, TIMM22, TIMM23, TIMM23B, TIMM29, TIMM8A, TIMM8B, TIMM9, TIMMDC1, TINF2, TIPE1, TIPE2, TIPIN, TIPRL, TIRAP, TJP1,
TJP3, TK2, TLCD1, TLE4, TLK1, TLK2, TLN1, TLR1, TM2D1, TM2D3, TM6SF1, TM7SF3, TM9SF1, TM9SF2, TM9SF4, TMA16, TMA7, TMBIM4, TMBIM6, TMC4, TMC6, TMCO1, TMED10, TMED3, TMED4,
TMED5, TMED7, TMED8, TMEM101, TMEM102, TMEM11, TMEM114, TMEM115, TMEM116, TMEM121, TMEM126A, TMEM127, TMEM128, TMEM129, TMEM132A, TMEM138, TMEM140, TMEM14B, TMEM14C, TMEM154, TMEM160, TMEM161B, TMEM167A, TMEM170A, TMEM175,
TMEM177, TMEM179B, TMEM18, TMEM181, TMEM184B, TMEM184C, TMEM186, TMEM191B, TMEM191C, TMEM198, TMEM203, TMEM208, TMEM209, TMEM216, TMEM218, TMEM222, TMEM223, TMEM230, TMEM232, TMEM234, TMEM242, TMEM245, TMEM248, TMEM258, TMEM259,
TMEM267, TMEM268, TMEM33, TMEM35B, TMEM38A, TMEM39A, TMEM39B, TMEM41A, TMEM41B, TMEM43, TMEM44, TMEM50A, TMEM50B, TMEM53, TMEM54, TMEM59, TMEM60, TMEM67, TMEM68, TMEM69, TMEM70, TMEM79, TMEM80, TMEM82, TMEM87A,
TMEM9, TMEM94, TMEM9B, TMF1, TMTC3, TMUB1, TMUB2, TMX2, TMX3, TNFAIP1, TNFAIP3, TNFRSF11A, TNFSF9, TNKS, TNKS2, TNPO1, TNPO2, TNPO3, TNRC6A, TNRC6B, TNS2, TOB2, TOGARAM1, TOM1L2, TOMM20,
TOMM22, TOMM40, TOMM5, TOMM6, TOMM70, TOP3A, TOP3B, TOPBP1, TOPORS, TOR1A, TOR1AIP1, TOR1AIP2, TOR1B, TOR2A, TOR4A, TOX4, TP53BP1, TP53I11, TP53INP2, TPCN1, TPD52L2, TPGS1, TPH2, TPK1, TPM3,
TPM4, TPP2, TPR, TPRG1L, TPRKB, TPRN, TPT1, TPX2, TRA2B, TRABD, TRAF7, TRAFD1, TRAIP, TRAJ46, TRAJ47, TRAK1, TRAK2, TRAM2, TRAPPC1, TRAPPC10, TRAPPC11, TRAPPC12, TRAPPC13, TRAPPC14, TRAPPC2,
TRAPPC2B, TRAPPC3L, TRAPPC4, TRAPPC6B, TRAPPC8, TRAPPC9, TRBV12-5, TRBV7-2, TRDMT1, TRGJP2, TRGV3, TRIB3, TRIM11, TRIM13, TRIM16, TRIM16L, TRIM23, TRIM26, TRIM27, TRIM3, TRIM33, TRIM35, TRIM39, TRIM4, TRIM41,
TRIM44, TRIM46, TRIM56, TRIM59, TRIM6, TRIM6-TRIM34, TRIM61, TRIM67, TRIP10, TRIP11, TRIP12, TRIP13, TRIP4, TRIQK, TRMO, TRMT1, TRMT10A, TRMT10B, TRMT10C, TRMT11, TRMT112, TRMT13, TRMT1L, TRMT2A, TRMT2B,
TRMT44, TRMT6, TRMT61A, TRMU, TRPC7, TRPS1, TRPT1, TRRAP, TRUB2, TSC1, TSC2, TSC22D2, TSEN15, TSEN54, TSFM, TSG101, TSGA10, TSHZ1, TSLIG1, TSLIG2, TSLIG3A, TSLIG3B, TSN, TSNARE1, TSNAX,
TSNAX-DISC1, TSNAXIP1, TSPAN10, TSPAN31, TSPAN32, TSPAN4, TSPAN7, TSR1, TSR3, TSSC4, TSSK6, TSTD1, TSTD2, TSTD3P, TTBK1, TTC1, TTC12, TTC13, TTC14, TTC16, TTC17, TTC23, TTC23L, TTC31, TTC38,
TTC4, TTC7A, TTC9C, TTF1, TTI1, TTI2, TTK, TTLL1, TTLL12, TTPAL, TUBA1B, TUBGCP2, TUBGCP3, TUBGCP4, TUBGCP6, TUFM, TUFT1, TULP2, TUSC2, TUSC3, TUT1, TUT7, TVP23B, TVP23C, TWNK,
TXK, TXLNA, TXN2, TXNDC12, TXNDC17, TXNDC5, TXNDC9, TXNL1, TXNL4B, TYK2, TYW1, TYW1B, TYW2, TYW5, TZMP1, U2AF1L4, U2AF2, U2SURP, UACA, UAP1L1, UBA2, UBA5, UBA52, UBA6, UBAC1,
UBAC2, UBALD1, UBALD2, UBAP1, UBAP2L, UBB, UBC, UBE2D3, UBE2E2, UBE2E3, UBE2F, UBE2F-SCLY, UBE2G2, UBE2I, UBE2J2, UBE2L3, UBE2M, UBE2N, UBE2O, UBE2Q1, UBE2Q2, UBE2V1, UBE2V2, UBE3B, UBE4A,
UBFD1, UBIAD1, UBL5, UBL7, UBN2, UBOX5, UBP1, UBQLN4, UBR1, UBR2, UBR4, UBR7, UBTF, UBXN1, UBXN10, UBXN2B, UBXN4, UBXN6, UBXN7, UCK1, UCKL1, UCP2, UFC1, UFD1, UFL1,
UFM1, UFSP1, UGDH, UGGT1, UGGT2, UHMK1, ULBP1, ULK4, UMAD1, UMPS, UNC13A, UNC13D, UNC45A, UNC50, UPF1, UPF3A, UPK3BL1, UPP2, UQCC1, UQCC3, UQCC4, UQCC6, UQCR11, UQCRH, UQCRQ,
URB1, URB2, URM1, UROD, USB1, USE1, USF1, USF2, USF3, USP10, USP11, USP16, USP19, USP20, USP22, USP28, USP3, USP30, USP31, USP32, USP33, USP34, USP36, USP37, USP38,
USP39, USP4, USP42, USP47, USP48, USPL1, UTP11, UTP14A, UTP15, UTP18, UTP23, UTP25, UTP3, UTP4, UTP6, UVRAG, UVSSA, VAC14, VAMP7, VARS2, VAT1L, VCF1, VCF2, VCPIP1, VDAC2,
VDAC3, VGF, VILL, VIPAS39, VIRMA, VKORC1, VMA12, VMA21, VMA22, VMAC, VMP1, VOPP1, VPS13B, VPS13C, VPS16, VPS18, VPS25, VPS26C, VPS33A, VPS33B, VPS35, VPS36, VPS37A, VPS37B, VPS37C,
VPS39, VPS41, VPS45, VPS4B, VPS50, VPS51, VPS52, VPS53, VPS72, VPS9D1, VRK3, VRTN, VSIG10L, VSIG2, VTA1, VTI1A, VTN, VWA8, WAC, WARS1, WAS, WASF1, WASHC3, WASHC4, WASHC5,
WBP1, WBP11, WBP1L, WBP2, WBP2NL, WBP4, WDCP, WDFY1, WDFY3, WDHD1, WDPCP, WDR1, WDR11, WDR12, WDR18, WDR24, WDR25, WDR26, WDR27, WDR3, WDR31, WDR35, WDR36, WDR37, WDR43,
WDR45, WDR45B, WDR46, WDR48, WDR53, WDR55, WDR59, WDR5B, WDR70, WDR73, WDR74, WDR75, WDR82, WDR83, WDR83OS, WDR89, WDR90, WDR93, WDTC1, WFDC3, WFS1, WHR1, WHRN, WIPF2, WIPI2,
WNT11, WRAP53, WRAP73, WRN, WRNIP1, WSB1, WSB2, WTAP, XAB2, XIAP, XKR6, XKR9, XPC, XPNPEP3, XPO6, XPOT, XRCC1, XRCC3, XRCC4, XRCC5, XRN2, XXYLT1, XYLT2, YAE1, YARS1,
YBEY, YBX1, YBX3, YES1, YIF1A, YIF1B, YIPF1, YIPF2, YIPF3, YIPF4, YIPF5, YJU2, YJU2B, YKT6, YME1L1, YPEL4, YRDC, YTHDC1, YTHDF1, YTHDF3, YWHAB, YWHAE, YWHAZ, YY1, YY1AP1,
ZBBX, ZBED11, ZBED6, ZBED8L, ZBTB11, ZBTB14, ZBTB17, ZBTB22, ZBTB26, ZBTB3, ZBTB34, ZBTB35, ZBTB37, ZBTB38, ZBTB40, ZBTB43, ZBTB45, ZBTB48, ZBTB49, ZBTB5, ZBTB6, ZBTB9, ZC3H10, ZC3H11A, ZC3H12A,
ZC3H13, ZC3H18, ZC3H7A, ZC3HAV1L, ZC3HC1, ZCCHC17, ZCCHC2, ZCCHC24, ZCCHC7, ZCCHC9, ZCRB1, ZCWPW2, ZDHHC1, ZDHHC13, ZDHHC17, ZDHHC21, ZDHHC4, ZDHHC5, ZDHHC6, ZDHHC7, ZDHHC8, ZEB2, ZER1, ZFAND2A, ZFAND6,
ZFAT, ZFC3H1, ZFHX3, ZFP14, ZFP28, ZFP3, ZFP36L1, ZFP41, ZFP62, ZFP64, ZFP91, ZFP91-CNTF, ZFPL1, ZFYVE1, ZFYVE16, ZFYVE21, ZGPAT, ZGRF1, ZHX1, ZHX1-C8orf76, ZIK1, ZKSCAN1, ZKSCAN2, ZKSCAN3, ZKSCAN4,
ZKSCAN5, ZKSCAN7, ZKSCAN8, ZMAT2, ZMAT3, ZMAT4, ZMIZ1, ZMPSTE24, ZMYND10, ZMYND19, ZMYND8, ZNF101, ZNF106, ZNF112, ZNF12, ZNF121, ZNF132, ZNF133, ZNF134, ZNF136, ZNF138, ZNF140, ZNF141, ZNF142, ZNF143,
ZNF148, ZNF155, ZNF16, ZNF160, ZNF165, ZNF169, ZNF17, ZNF174, ZNF175, ZNF177, ZNF18, ZNF180, ZNF181, ZNF182, ZNF184, ZNF189, ZNF19, ZNF195, ZNF197, ZNF2, ZNF200, ZNF202, ZNF205, ZNF207, ZNF211,
ZNF213, ZNF215, ZNF221, ZNF222, ZNF223, ZNF224, ZNF225, ZNF226, ZNF227, ZNF229, ZNF23, ZNF230, ZNF232, ZNF233, ZNF234, ZNF235, ZNF239, ZNF250, ZNF251, ZNF256, ZNF26, ZNF263, ZNF264, ZNF266, ZNF267,
ZNF268, ZNF274, ZNF276, ZNF277, ZNF280B, ZNF280D, ZNF282, ZNF283, ZNF284, ZNF286A, ZNF3, ZNF300, ZNF302, ZNF304, ZNF311, ZNF316, ZNF317, ZNF319, ZNF320, ZNF321P, ZNF324, ZNF324B, ZNF329, ZNF331, ZNF333,
ZNF334, ZNF335, ZNF337, ZNF34, ZNF343, ZNF35, ZNF350, ZNF358, ZNF383, ZNF384, ZNF391, ZNF394, ZNF395, ZNF396, ZNF397, ZNF398, ZNF404, ZNF407, ZNF408, ZNF41, ZNF410, ZNF416, ZNF417, ZNF418, ZNF419,
ZNF420, ZNF425, ZNF43, ZNF430, ZNF431, ZNF432, ZNF436, ZNF44, ZNF440, ZNF443, ZNF444, ZNF446, ZNF45, ZNF451, ZNF460, ZNF461, ZNF470, ZNF473, ZNF48, ZNF484, ZNF485, ZNF487, ZNF490, ZNF492, ZNF493,
ZNF496, ZNF497, ZNF501, ZNF502, ZNF506, ZNF511, ZNF511-PRAP1, ZNF512, ZNF513, ZNF514, ZNF517, ZNF518A, ZNF519, ZNF524, ZNF525, ZNF528, ZNF529, ZNF530, ZNF534, ZNF543, ZNF544, ZNF546, ZNF547, ZNF548, ZNF549,
ZNF550, ZNF551, ZNF552, ZNF557, ZNF558, ZNF560, ZNF561, ZNF562, ZNF564, ZNF568, ZNF569, ZNF57, ZNF570, ZNF572, ZNF573, ZNF575, ZNF578, ZNF579, ZNF580, ZNF581, ZNF584, ZNF585A, ZNF585B, ZNF586, ZNF587,
ZNF587B, ZNF593, ZNF594, ZNF596, ZNF597, ZNF598, ZNF599, ZNF605, ZNF606, ZNF609, ZNF616, ZNF619, ZNF620, ZNF621, ZNF622, ZNF623, ZNF626, ZNF627, ZNF629, ZNF630, ZNF644, ZNF646, ZNF653, ZNF654, ZNF655,
ZNF658, ZNF668, ZNF669, ZNF670, ZNF670-ZNF695, ZNF671, ZNF674, ZNF677, ZNF678, ZNF681, ZNF682, ZNF684, ZNF687, ZNF688, ZNF689, ZNF691, ZNF695, ZNF696, ZNF697, ZNF7, ZNF700, ZNF707, ZNF708, ZNF709, ZNF710,
ZNF717, ZNF721, ZNF724, ZNF726, ZNF736, ZNF738, ZNF740, ZNF747, ZNF749, ZNF75A, ZNF768, ZNF770, ZNF772, ZNF773, ZNF774, ZNF775, ZNF776, ZNF778, ZNF780A, ZNF780B, ZNF782, ZNF785, ZNF787, ZNF788P, ZNF79,
ZNF790, ZNF791, ZNF792, ZNF800, ZNF805, ZNF808, ZNF81, ZNF814, ZNF816, ZNF823, ZNF829, ZNF830, ZNF836, ZNF839, ZNF84, ZNF841, ZNF846, ZNF85, ZNF850, ZNF865, ZNF875, ZNF91, ZNF93, ZNHIT1, ZNHIT2,
ZNHIT3, ZNRD2, ZPBP, ZPR1, ZRANB2, ZRANB3, ZSCAN10, ZSCAN12, ZSCAN16, ZSCAN20, ZSCAN21, ZSCAN23, ZSCAN25, ZSCAN29, ZSCAN31, ZSCAN32, ZSCAN5A, ZSCAN9, ZSWIM3, ZSWIM6, ZSWIM7, ZSWIM8, ZSWIM9, ZUP1, ZWILCH,
ZYX, ZZZ3
